GO term: SUMO activating enzyme activity
Species: Macaca mulatta
Database: Gene Ontology annotations
Description: Catalysis of the activation of the proteolytically processed small ubiquitin-related modifier SUMO, through the formation of an ATP-dependent high-energy thiolester bond.
Identifier: GO:0019948
Synonyms: SMT3 activating enzyme; SUMO E1 activator enzyme
Parent terms: is a ubiquitin-like modifier activating enzyme activity
Aspect: molecular function
Evidence codes: IBA biological aspect of ancestor; IEA electronic annotation

Genes annotated directly (2):
- SAE1 (SUMO1 activating enzyme subunit 1): contributes to, IEA | enables, IBA
- UBA2 (ubiquitin like modifier activating enzyme 2): enables, IBA; IEA
